structural constituent of cytoskeleton
Bos taurus, Gene Ontology annotations

The action of a molecule that contributes to the structural integrity of a cytoskeletal structure.

Identifier: GO:0005200
Parent terms: is a structural molecule activity
Child terms with annotated genes: structural constituent of postsynaptic actin cytoskeleton (4); structural constituent of postsynaptic intermediate filament cytoskeleton (2)
Aspect: molecular function
Evidence codes: IBA biological aspect of ancestor; IEA electronic annotation; ISS sequence or structural similarity

Genes annotated directly (4):
- VIM (vimentin): enables, ISS; IBA; IEA
- TUBB3 (tubulin beta 3 class III): enables, IEA; ISS; IBA
- NEFL (neurofilament light chain): enables, ISS; IEA
- TUBA1B (tubulin, alpha 1b): enables, IEA; IBA; ISS

Genes annotated directly: enables, IBA (16):
ACTG2, ACTL9, LMNB2, EPB41, ACTA1, GFAP, ACTA2, PRPH, ACTRT2, TUBE1, LMNA, EPB41L2, ACTR10, DES, NEFM, ACTC1

Genes annotated directly: enables, IEA; IBA (15):
TUBB4B, TUBB2B, SYNM, LOC782966, TUBA1C, TUBA3E, TUBB4A, TUBA4A, TUBB, TUBAL3, TUBA1A, TUBB6, TUBA1D, TUBA8, LOC112443216

Genes annotated directly: enables, IEA (20):
ACTG1, ADD3, ANK3, ARPC2, ARPC5, CROCC, CYLC1, CYLC2, KRT14, LOC100295712, LOC533307, NEFH, SPTB, SPTBN1, SPTBN2, SPTBN4, TLN1, TLN2, TUBB1, TUBD1

Further genes annotated to more specific terms (4):
- ACTBL2 (actin beta like 2)
- INA (internexin neuronal intermediate filament protein alpha)
- ACTB (actin beta)
- ACTL8 (actin like 8)
